# primary ciliary dyskinesia 52

Organism: Danio rerio
Source: Alliance of Genome Resources disease annotations
Evidence codes: IEA electronic annotation

A primary ciliary dyskinesia characterized by laterality defects and mild respiratory symptoms due to subtle ciliary beating defects that has material basis in homozygous or compound heterozygous mutation in the DAW1 gene on chromosome 2q36.

Associated genes (1):
- daw1 (dynein assembly factor with WD repeats 1): implicated via orthology, IEA based on DAW1 (Hsa)

Identifier: DOID:0070765
Synonyms: CILD52; DAW1-related disorder; primary ciliary dyskinesia 52, with or without situs invertus
Parent terms: is a autosomal recessive disease; is a primary ciliary dyskinesia
